Organism: Schizosaccharomyces pombe
Source: PomBase single-locus phenotype annotations

Genes whose perturbation gives this phenotype (31):
- cdc13 (G2/M B-type cyclin Cdc13): cdc13delta1-81 (partial_amino_acid_deletion, Overexpression, microscopy) PMID:11683390
- cdc2 (cyclin-dependent protein kinase Cdk1/Cdc2): cdc2-DL41 (amino_acid_mutation, Overexpression, microscopy) PMID:7774573
- cut2 (securin cut2): cut2delta80N (partial_amino_acid_deletion, Overexpression, microscopy) PMID:16483313; cut2(81-156) (partial_amino_acid_deletion, Overexpression, microscopy) PMID:16483313
- cut20 (anaphase-promoting complex platform subcomplex scaffold WD repeat subunit Apc4/Cut20): cut20-100 (unknown, Not assayed or wild type, microscopy) PMID:10526233
- cut23 (anaphase-promoting complex TPR lobe subcomplex subunit Apc8): cut23-194 (unknown, Not assayed or wild type, microscopy) PMID:10526233; cut23-P (amino_acid_mutation, Not assayed or wild type, microscopy) PMID:11777938
- cut4 (anaphase-promoting complex platform subcomplex scaffold subunit Apc1): cut4-533 (unknown, Not assayed or wild type, cell growth assay) PMID:8918880
- cut7 (kinesin-5 family plus-end directed microtubule motor, bimC subfamily Cut7): cut7-24 (amino_acid_mutation, Not assayed or wild type, microscopy) PMID:19686686
- cut8 (nuclear proteasome tethering factor Cut8): cut8-563 (amino_acid_mutation, Not assayed or wild type, microscopy) PMID:11084332
- cut9 (anaphase-promoting complex TPR lobe subcomplex subunit Cut9/Apc6): cut9-665 (amino_acid_mutation, Not assayed or wild type, microscopy) PMID:16682348; cut9-665 (amino_acid_mutation, Not assayed or wild type, microscopy) PMID:23986474
- dis3 (3'-5' exoribonuclease subunit Dis3): dis3-54 (amino_acid_mutation, Not assayed or wild type, microscopy) PMID:17380189
- dsk2 (ubiquitin domain-containing protein Dsk2): dsk2+ (wild_type, Overexpression, microscopy) PMID:9601094
- eso1 (mitotic cohesin N-acetyltransferase/DNA polymerase eta Eso1 fusion protein): eso1-G799D (amino_acid_mutation, Not assayed or wild type, microscopy) PMID:10779336
- fin1 (NIMA-like serine/threonine protein kinase Fin1): fin1-A5 (amino_acid_mutation, Not assayed or wild type, microscopy) PMID:12065422
- gtb1 (gamma-tubulin): gtb1-93 (amino_acid_mutation, Not assayed or wild type, cell growth assay) PMID:10749926
- mad2 (mitotic spindle checkpoint protein Mad2): mad2+ (wild_type, Overexpression, microscopy) PMID:22184248; mad2+ (wild_type, Overexpression, microscopy) PMID:12186944; mad2+ (wild_type, Overexpression, microscopy) PMID:23394829; 1 more
- mes1 (protein Mes1): mes1+ (wild_type, Overexpression, microscopy) PMID:15791259
- mis4 (adherin Mis4): mis4-242 (amino_acid_mutation, Not assayed or wild type, microscopy) PMID:11882285
- mph1 (dual-specificity protein kinase Mph1): mph1-kd (amino_acid_mutation, Not assayed or wild type, cell growth assay) PMID:22184248; mph1+ (wild_type, Overexpression, microscopy) PMID:9601094; mph1-ndc80 (fusion_or_chimera, Not assayed or wild type, microscopy) PMID:22184248
- mts4 (proteasome regulatory particle base subunit RPN1): mts4delta (deletion, cell growth assay) PMID:9325304
- mzt1 (putative mitotic spindle organizing protein Mzt1): mzt1+ (wild_type, Knockdown, microscopy) PMID:24006493
- nda3 (beta-1 tubulin): nda3-KM311 (amino_acid_mutation, Not assayed or wild type, microscopy) PMID:3040264; nda3-KM311 (amino_acid_mutation, Not assayed or wild type, microscopy) PMID:21540296; nda3-KM311 (amino_acid_mutation, Not assayed or wild type, microscopy) PMID:17036054
- nuc2 (anaphase-promoting complex TPR lobe subcomplex subunit Apc3): nuc2-663 (amino_acid_mutation, Not assayed or wild type, cell growth assay) PMID:9649518; nuc2-663 (amino_acid_mutation, Not assayed or wild type, microscopy) PMID:3283148; nuc2- (unknown, Not assayed or wild type, microscopy) PMID:2404993
- nuf2 (protein Nuf2): nuf2-3 (unknown, Not assayed or wild type, microscopy) PMID:11685532; nuf2-4 (unknown, Not assayed or wild type, microscopy) PMID:11685532
- plo1 (Polo kinase Plo1): plo1-ts2 (amino_acid_mutation, Not assayed or wild type, cell growth assay) PMID:12815070
- psc3 (mitotic cohesin complex non-SMC subunit Psc3): psc3delta (deletion, cell growth assay) PMID:11069892
- rpn12 (proteasome regulatory particle lid subunit RPN12): rpn12delta (deletion, microscopy) PMID:8621436; mts3-1 (unknown, Not assayed or wild type, microscopy) PMID:8621436
- rpt2 (proteasome regulatory particle base subunit RPT2): mts2-1 (unknown, Not assayed or wild type, microscopy) PMID:8247131
- sds22 (serine/threonine protein phosphatase PP1 regulatory subunit Sds22): sds22delta (deletion, microscopy) PMID:1846086
- swi6 (heterochromatin (HP1) family chromodomain protein Swi6): swi6delta (deletion, Other) PMID:9864354
- ubc11 (ubiquitin-conjugating enzyme E2-C Ubc11): ubc11+ (wild_type, Knockdown, microscopy) PMID:9154838; ubcP4-140 (unknown, Not assayed or wild type, cell growth assay) PMID:11279037
- ubc4 (ubiquitin-conjugating enzyme Ubc4): ubc4-delta1-87 (partial_amino_acid_deletion, Not assayed or wild type, microscopy) PMID:12724408

Further genes annotated to more specific terms (2):
dam1, dis2

Phenotype: abnormal cell cycle arrest in mitotic metaphase
A cellular process phenotype in which progression through the mitotic cell cycle is arrested in metaphase under conditions where arrest does not normally occur.
Identifier: FYPO:0000620
Synonyms: abnormal cell cycle arrest in metaphase during mitotic cell cycle; abnormal cell cycle arrest in mitotic metaphase during vegetative growth; abnormal mitotic cell cycle arrest in metaphase
Parent terms: is a abnormal cell cycle arrest in mitotic M phase
Child terms with annotated genes: abnormal cell cycle arrest in mitotic metaphase with long polar microtubules (2); inviable elongated mononucleate aseptate cell with cell cycle arrest in mitotic metaphase (1); abnormal cell cycle arrest in mitotic metaphase with condensed chromosomes (1)
